protein-containing complex assembly
Canis lupus familiaris, Gene Ontology annotations

The aggregation, arrangement and bonding together of a set of macromolecules to form a protein-containing complex.

Identifier: GO:0065003
Synonyms: cellular protein complex assembly
Parent terms: is a cellular component assembly; is a protein-containing complex organization
Child terms with annotated genes: septin ring assembly (1); MHC protein complex assembly (18); peptide antigen assembly with MHC protein complex (18); SRP-dependent cotranslational protein targeting to membrane, signal sequence recognition (23); tubulin complex assembly (8); signal complex assembly (2); transforming growth factor beta receptor complex assembly (1); NADH dehydrogenase complex assembly (39); SCF complex assembly (2); COP9 signalosome assembly (5); synaptic vesicle priming (16); cytochrome complex assembly (42); protein-RNA complex assembly (252); myosin filament assembly (2); mitochondrial respiratory chain complex assembly (105); integrin activation (9); respiratory chain complex II assembly (4); SNARE complex assembly (7); SAGA complex assembly (1); TCR signalosome assembly (1); proteasome assembly (17); pore complex assembly (12); COPII vesicle coat assembly (9); clathrin coat assembly (16); chaperone-mediated protein complex assembly (14); protein polymerization (65); protein complex oligomerization (172); kinetochore assembly (25); dense core granule priming (3); radial spoke assembly (2); protein-DNA complex assembly (87); protein-lipid complex assembly (13); proton-transporting two-sector ATPase complex assembly (11); mitochondrial outer membrane translocase complex assembly (2); axonemal dynein complex assembly (30); death-inducing signaling complex assembly (1); podosome assembly (3); DNA repair complex assembly (5); ripoptosome assembly (1); canonical inflammasome complex assembly (4); non-canonical inflammasome complex assembly (2); heterotrimeric G-protein complex assembly (1); pyroptosome complex assembly (1); beta-catenin destruction complex assembly (1); Wnt signalosome assembly (1); eukaryotic translation initiation factor 2 complex assembly (1); TORC1 complex assembly (1); RNA polymerase I assembly (4); RNA polymerase II core complex assembly (5); RNA polymerase III assembly (4)
Aspect: biological process
Further genes annotated only to more specific terms: 916
Evidence codes: IEA electronic annotation; ISS sequence or structural similarity

Genes annotated directly (1):
- SOX9 (SRY-box transcription factor 9): involved in, ISS

Genes annotated directly: involved in, IEA (40):
- ADD2 (adducin 2)
- AIMP2 (aminoacyl tRNA synthetase complex interacting multifunctional protein 2)
- APC (APC regulator of WNT signaling pathway)
- ATPAF1 (ATP synthase mitochondrial F1 complex assembly factor 1)
- AXIN1 (axin 1)
- CD247 (CD247 molecule)
- DET1 (DET1 partner of COP1 E3 ubiquitin ligase)
- DHX9 (DExH-box helicase 9)
- DMTN (dematin actin binding protein)
- DNAJB12 (DnaJ heat shock protein family (Hsp40) member B12)
- DNAJB14 (DnaJ heat shock protein family (Hsp40) member B14)
- DRC1 (dynein regulatory complex subunit 1)
- FGB (fibrinogen beta chain)
- FGG (fibrinogen gamma chain)
- FREY1 (Frey regulator of sperm-oocyte fusion 1)
- GEMIN2 (gem nuclear organelle associated protein 2)
- GMNN (geminin DNA replication inhibitor)
- HES5 (hes family bHLH transcription factor 5)
- IKBKG (inhibitor of nuclear factor kappa B kinase regulatory subunit gamma)
- JCHAIN (joining chain of multimeric IgA and IgM)
- KMT2A (lysine methyltransferase 2A)
- LAMC1 (laminin subunit gamma 1)
- LLGL1 (LLGL scribble cell polarity complex component 1)
- MDM4 (MDM4 regulator of p53)
- MITF (melanocyte inducing transcription factor)
- NEMF (nuclear export mediator factor)
- OTX2 (orthodenticle homeobox 2)
- PARD6B (par-6 family cell polarity regulator beta)
- PEX14 (peroxisomal biogenesis factor 14)
- PPID (peptidylprolyl isomerase D)
- RIMS1 (regulating synaptic membrane exocytosis 1)
- SNX9 (sorting nexin 9)
- TEAD2 (TEA domain transcription factor 2)
- TFAP4 (transcription factor AP-4)
- TRAF2 (TNF receptor associated factor 2)
- TSPAN4 (tetraspanin 4)
- USP25 (ubiquitin specific peptidase 25)
- WDR19 (WD repeat domain 19)
- YAP1 (Yes1 associated transcriptional regulator)
- ZW10 (zw10 kinetochore protein)
